Organism: Homo sapiens
Source: GenCC gene-disease validity submissions

Genes (1):
- ACP2: limited (autosomal recessive, PanelApp Australia) PMID:5410815

Shown not to apply (1):
- ACP2 : no known disease relationship (unknown, Labcorp Genetics (formerly Invitae)) PMID:29422769

Disease: lysosomal acid phosphatase deficiency
Identifier: MONDO:0008705
